ZNF461 (zinc finger protein 461)
Homo sapiens, ChEA3 tissue library, muscle

Content: genes co-expressed with the factor in samples of this tissue

Co-expressed genes (300):
ZNF350, THAP5, UBE2W, SRFBP1, CEP57L1, MYNN, CYP20A1, CDKL3, ZNF14, INIP, TBCCD1, THUMPD2, ZNF669, ARL14EP, FAM204A, NUP42, PHAX, ZNF583, ZNF226, UTP23, NEK1, CRYZL1, KLHL28, ZNF790, METTL2A,
CWF19L2, TRNT1, TMEM68, GTF2H2, GTPBP10, DRC9, ANAPC10, ZNF568, MITD1, RSRC1, MTERF1, ZNF570, ZNF277, KIN, ZCCHC4, ERCC8, CDC40, METTL6, ZNF569, DUSP11, BAG5, SDCCAG8, CEP44, PIBF1, FGFR1OP2,
KRABD5, FSBP, YIPF6, TVP23C, PGGT1B, BBIP1, LAMTOR3, ZNF613, ZMYM6, ODR4, GPATCH11, ZNF484, ZNF559, RP11-632K20.7, CCDC66, UBE3D, TRMT11, RUFY2, FOXN2, SMU1, CCDC186, WDR5B, TYW5, ELP4, TRAPPC13,
PUS10, ZNF230, SCFD1, TASP1, POLK, PSTK, CLHC1, LIN7C, ZFP82, PPIL3, ZNF234, SLC38A6, ZNF227, CNOT2, FAM151B, TSNAX, C9orf85, RAB33B, LSM8, LLPH, LYPLAL1, ZNG1A, TGS1, THAP6, ZNG1E,
AK9, LRTOMT, ZNF528, TRMT5, KBTBD3, ATG5, TFB1M, SMC5, SPAG16, NOC3L, SREK1IP1, SEC22A, DNAL1, PPIL4, CNIH4, SETD4, PMS1, NSMCE2, IFT22, CWC22, FRG1HP, AASDH, GEMIN2, RNF170, CCL28,
FAM133B, SCLT1, MAP3K13, NUP54, ZFP30, BLZF1, DYNC2LI1, RBBP5, ZNG1C, ZCCHC7, NPAT, TSLIG1, DNAJC24, MIER1, PTPN2, BROX, ZNF829, ZNF441, BRIX1, RPGRIP1L, EFCAB11, CHM, ZNF585A, CGRRF1, FBXL13,
ZNF766, CLEC2B, COMMD10, EFCAB10, GNPDA2, ZNF426, DDX52, CEP162, MIGA1, DHX29, RP11-705C15.2, ZNF487, RNF13, MED21, ZNF284, PTRH2, ZFAND1, STXBP3, KATNBL1, ZNF283, RPS27L, POFUT3, ERGIC2, ZNF567, KIAA1586,
LIMS3, IQCK, ZNF221, TRIP11, EIF2A, CRIPT, ORC5, CFAP418, BTBD10, TADA2A, ZNF626, CFAP36, CCDC126, CFAP300, DCUN1D1, RPF2, TVP23B, SRP19, MRPL50, LIPT1, UTP6, CRCP, ZNF639, UTP25, ERCC4,
SHOC2, UFL1, MED7, ZNHIT3, TTC5, CFAP68, GTF2H5, RMND1, IFT88, CCDC171, CCDC90B, ZNF136, AC074141.3, RRN3P1, CCDC59, ZNF836, RAD51C, RP5-859M6.1, FAM227B, ZNF624, ANGEL2, MRPL42, STX7, RPP30, COQ10B,
ING3, FAM114A2, ZW10, PDCD10, ZNF799, ZNF880, RNASEL, TBC1D31, DTWD1, TMEM184C, ESF1, LINS1, ATG12, STAM2, USP8, BET1, DPH6, RPAIN, DCLRE1C, TRMO, CATSPERT, RPS6KA6, ZNF365, DERL2, ZNF433,
TMEM161B, ESCO1, ASTE1, ZNF667, FSIP1, MRPL22, FRG1, FERRY3, RSBN1L, FRG1CP, MINDY3, TMEM116, TM2D3, FBXO22, SNRPD1, CEP295, ZFP14, ZUP1, DNAJC15, AHI1, SLC33A1, PIK3C3, TTC27, CPSF2, RFC1,
KIF3A, CTD-2026D20.3, PEX13, ADPRM, SMIM8, RPL23AP82, CENPC, DNAJB14, MFN1, YAE1, UEVLD, GPATCH1, LZIC, NRBF2, AFG2A, ZNF674, LIN52, METTL25, TBC1D15, APLF, SMIM7, ZNF616, ZNF432, CEP97, MRPS18C
